Organism: Homo sapiens
Source: Harmonizome dataset PID Pathways
Set type: pathway
Association: protein-pathway associations from curated pathways
Measurement: association by literature curation

Genes (16):
CTDSP1 CTDSP2 CTDSPL KPNA2 KPNB1 MAP3K1 MAPK1 MAPK3 NUP153 NUP214 PIAS4 PPM1A SMAD2 SMAD3 SMAD4 UBE2I

Gene set: Regulation of cytoplasmic and nuclear SMAD2/3 signaling
Link: http://public.ndexbio.org/#/network/13312fe2-6195-11e5-8ac5-06603eb7f303
